Organism: Canis lupus familiaris
Source: Gene Ontology annotations
Aspect: molecular function
Evidence codes: IEA electronic annotation

Genes annotated directly (2):
- SLC15A1 (solute carrier family 15 member 1): enables, IEA
- SLC15A2 (solute carrier family 15 member 2): enables, IEA

Further genes annotated to more specific terms (12):
- ABCB1 (ATP binding cassette subfamily B member 1)
- ABCB10 (ATP binding cassette subfamily B member 10)
- ABCB11 (ATP binding cassette subfamily B member 11)
- ABCB4 (ATP binding cassette subfamily B member 4)
- ABCB5 (ATP binding cassette subfamily B member 5)
- ABCB8 (ATP binding cassette subfamily B member 8)
- ABCB9 (ATP binding cassette subfamily B member 9)
- ABCC1 (ATP binding cassette subfamily C member 1)
- ABCC5 (ATP binding cassette subfamily C member 5)
- GJA1 (gap junction protein alpha 1)
- SLC25A40 (solute carrier family 25 member 40)
- TAP2 (transporter 2, ATP binding cassette subfamily B member)

GO term: oligopeptide transmembrane transporter activity
Enables the transfer of oligopeptides from one side of a membrane to the other. Oligopeptides are molecules that contain a small number (2 to 20) of amino-acid residues connected by peptide linkages.
Identifier: GO:0035673
Parent terms: is a transmembrane transporter activity
Child terms with annotated genes: ABC-type oligopeptide transporter activity (8); tripeptide transmembrane transporter activity (5); dipeptide transmembrane transporter activity (2)
